Organism: Mus musculus
Source: Alliance of Genome Resources disease annotations
Evidence codes: IEA electronic annotation; TAS traceable author statement

Associated genes (1):
- Hdac8 (histone deacetylase 8): implicated, TAS (Hdac8<tm1.2Eno>) PMID:32800293 | implicated via orthology, IEA based on HDAC8 (Hsa)

Disease: Cornelia de Lange syndrome 5
A Cornelia de Lange syndrome that has material basis in by mutation in the HDAC8 gene on chromosome Xq13.
Identifier: DOID:0080509
Synonyms: CDLS5; HDAC8-RELATED CONDITION
Parent terms: is a X-linked dominant disease; is a Cornelia de Lange syndrome
